Disease: hypomyelinating leukodystrophy 20
Species: Xenopus laevis
Database: Alliance of Genome Resources disease annotations
Description: A hypomyelinating leukodystrophy characterized by progressive loss of developmental milestones starting at about 12 to 16 months of age after normal early development that has material basis in homozygous or compound heterozygous mutation in CNP on chromosome 17q21.2.
Identifier: DOID:0112153
Synonyms: CNP-RELATED CONDITION; HLD20
Parent terms: is a autosomal recessive disease; is a hypomyelinating leukodystrophy
Evidence codes: IEA electronic annotation

Associated genes (2):
- cnp.L (2',3'-cyclic nucleotide 3' phosphodiesterase L homeolog): implicated via orthology, IEA based on CNP (Hsa)
- cnp.S (2',3'-cyclic nucleotide 3' phosphodiesterase S homeolog): implicated via orthology, IEA based on CNP (Hsa)
